Organism: Drosophila melanogaster
Source: Alliance of Genome Resources curated wild-type expression

Genes expressed here (1):
- Gr66a (Gustatory receptor 66a): (adult stage, in situ reporter) PMID:20878781

Structure: anterior maxillary sensory center
Region of the adult tritocerebrum that houses the axonal terminals of sensory neurons that enter the brain via the anterior root of the maxillary-labial nerve (Miyazaki and Ito, 2010; Kendroud et al., 2018) including gustatory receptor neurons of labellum sensilla (Miyazaki and Ito, 2010). It forms part of the anterior ventral sensory compartment (Kendroud et al., 2018). Three distinct subregions can be identified: a lateral anteriormost zone (AMS1), a lateralmost zone (AMS2) and a medial zone that reaches the midline (AMS3) (Miyazaki and Ito, 2010).
Identifier: FBbt:00040057
Synonyms: AMS
Parent terms: is a adult sensory region of subesophageal zone; part of adult tritocerebrum; part of adult anterior ventral sensory compartment
